# extracellular matrix constituent conferring elasticity

Organism: Drosophila melanogaster
Source: Gene Ontology annotations
Aspect: molecular function
Evidence codes: IDA direct assay; NAS non-traceable author statement

A component of the extracellular matrix that enables the matrix to recoil after transient stretching.

Genes annotated directly (1):
- resilin (resilin): enables, NAS PMID:11483432; IDA PMID:19928816

Identifier: GO:0030023
Parent terms: is a extracellular matrix structural constituent; is a structural molecule activity conferring elasticity
